Organism: Homo sapiens
Source: Enrichr library Rare Diseases AutoRIF Gene Lists
Set type: genes associated with a disease
Resource: https://amp.pharm.mssm.edu/geneshot/

Genes (85):
ABCC11, AIM2, APAF1, APCS, ATP1A3, BCR, BTK, C3, CAPS, CAPS2, CARD14, CARD8, CARD9, CASP1, CCL11, CCL17, CCL24, CCL26, CD14, CD163, CD2, CD4, CD7, CDA, CDKN1A,
CHUK, CIC, CKAP4, CRP, CSF3R, DENND4A, EPX, FGFR2, FOXP3, HCAR2, HNRNPA2B1, HNRNPAB, IL10, IL18, IL1B, IL1RN, IL5, IL6, IRF6, ITCH, KRT83, LAT, MAK, MAL, MARCO,
MBP, MCC, MDM2, MEFV, MSC, MVK, MYD88, NAIP, NLRC4, NLRP1, NLRP12, NLRP3, NOD1, NOD2, PERP, POLL, PRG2, PSTPIP1, PTCH1, PYCARD, REN, RIPK4, S100A12, SFN, SIRT2,
SPR, SSB, STAT1, STAT6, TLR4, TNF, TNFRSF1A, TNN, TP63, UCP2

Set: Wells syndrome
